BLOC1S2 (Homo sapiens): relations recorded in curated interaction databases

BLOC1S2 interacts with ACTB (BioGRID) [PMID 35271311]; ANGPT4 (BioGRID) [PMID 33961781]; APP (BioGRID) [PMID 21832049]; ARFIP2 (IntAct/BioGRID) [PMID 32296183]; ARHGEF1 (IntAct/BioGRID) [PMID 32203420]; BCAS4 (IntAct/BioGRID) [PMID 26186194, 28514442, 33961781]; BFSP2 (IntAct/BioGRID) [PMID 32296183]; BLOC1S1 (BIND/IntAct/BioGRID/HPRD) [PMID 15102850, 22203680, 33961781]; BLOC1S3 (BIND/IntAct/BioGRID/HPRD) [PMID 12191018, 15102850, 22203680]; BLOC1S4 (BIND/IntAct/BioGRID/HPRD) [PMID 12191018, 15102850, 22203680]; BLOC1S5 (BIND/IntAct/BioGRID/HPRD) [PMID 12191018, 15102850, 22203680, 33961781]; BLOC1S6 (IntAct/BioGRID/HPRD) [PMID 12191018, 15102850, 22203680, 33961781]; BORCS6 (IntAct/BioGRID) [PMID 26186194, 28514442, 33961781]; BORCS7 (BioGRID) [PMID 33961781]; BORCS8 (BioGRID) [PMID 33961781]; BRD2 (BioGRID) [PMID 30554943]; BRK1 (BioGRID) [PMID 33961781]; C8orf33 (IntAct/BioGRID) [PMID 21900206]; CCDC146 (IntAct/BioGRID) [PMID 32296183]; CCHCR1 (IntAct/BioGRID) [PMID 32296183]; CCNC (IntAct/BioGRID) [PMID 32296183]; COG6 (IntAct/BioGRID) [PMID 28514442, 33961781]; COG7 (BioGRID) [PMID 33961781]; CTNNA3 (IntAct/BioGRID) [PMID 32296183]; CUL3 (BioGRID) [PMID 35563538].
BLOC1S2 interacts with DCTN2 (IntAct/BioGRID) [PMID 32296183]; DTNBP1 (IntAct/BioGRID/HPRD) [PMID 12191018, 15102850, 22203680, 26186194, 28514442, 33961781]; ERP27 (IntAct/BioGRID) [PMID 32296183]; EXOC1 (IntAct/BioGRID) [PMID 28514442, 33961781]; EXOC8 (IntAct/BioGRID) [PMID 32296183]; FAM161B (IntAct/BioGRID) [PMID 32296183]; FAM9B (IntAct/BioGRID) [PMID 25416956]; GADD45G (IntAct/BioGRID) [PMID 32296183]; GEM (IntAct/BioGRID) [PMID 32296183]; HMOX2 (IntAct/BioGRID) [PMID 21900206]; IFT20 (IntAct/BioGRID) [PMID 27173435]; IFT57 (IntAct/BioGRID) [PMID 18188704]; IKBIP (IntAct/BioGRID) [PMID 28514442]; INSYN1 (BioGRID) [PMID 33961781]; KRT26 (IntAct/BioGRID) [PMID 32296183]; KRT27 (BioGRID) [PMID 33961781]; KXD1 (BioGRID) [PMID 33961781]; LAMTOR1 (BioGRID) [PMID 33961781]; LAMTOR2 (BioGRID) [PMID 35271311]; LAMTOR4 (BioGRID) [PMID 33961781]; LAMTOR5 (BioGRID) [PMID 33961781]; MEST (IntAct/BioGRID) [PMID 21900206]; MYPOP (BioGRID) [PMID 33961781]; NDEL1 (IntAct) [PMID 31413325]; OSBPL9 (IntAct/BioGRID) [PMID 19615732].
BLOC1S2 interacts with P4HA3 (IntAct/BioGRID) [PMID 32296183]; PAM16 (IntAct/BioGRID) [PMID 21900206]; PICK1 (IntAct/BioGRID) [PMID 32296183]; PIP4P1 (BioGRID) [PMID 35271311]; PTP4A2 (BioGRID) [PMID 36300783]; RAB7A (BioGRID) [PMID 34432599]; RAC2 (BioGRID) [PMID 31871319]; RDH11 (IntAct/BioGRID) [PMID 21900206]; SCOC (IntAct/BioGRID) [PMID 28514442, 33961781]; SH2D4A (IntAct/BioGRID) [PMID 32296183]; SNAPIN (BIND/IntAct/BioGRID/HPRD) [PMID 12191018, 15102850, 22203680, 23414517, 26344197, 32296183]; SNX7 (IntAct/BioGRID) [PMID 26186194, 28514442, 33961781]; SSC5D (IntAct/BioGRID) [PMID 32296183]; STX2 (IntAct/BioGRID) [PMID 32296183]; SYBU (IntAct/BioGRID) [PMID 28514442, 33961781]; TEX35 (IntAct/BioGRID) [PMID 26186194, 28514442, 33961781]; TNNT1 (IntAct/BioGRID) [PMID 21900206]; TRAF3IP1 (IntAct/BioGRID) [PMID 27173435]; TRIM69 (IntAct/BioGRID) [PMID 28514442, 33961781]; TRIML2 (IntAct/BioGRID) [PMID 28514442, 32296183, 33961781]; TSKS (IntAct/BioGRID) [PMID 28514442, 33961781]; TTC3 (IntAct) [PMID 35914814]; VAV1 (IntAct/BioGRID) [PMID 32203420]; WASHC1 (BioGRID) [PMID 23974797]; WASHC3 (IntAct/BioGRID) [PMID 28514442, 32296183, 33961781].
BLOC1S2 interacts with WHAMMP3 (BioGRID) [PMID 33961781]; ZRANB1 (BioGRID) [PMID 35944360].
BLOC1S2 is in a complex with AP3B1 (CORUM) [PMID 16837549]; AP3B2 (CORUM) [PMID 16837549]; AP3D1 (CORUM) [PMID 16837549]; AP3M1 (CORUM) [PMID 16837549]; AP3M2 (CORUM) [PMID 16837549]; AP3S1 (CORUM) [PMID 16837549]; AP3S2 (CORUM) [PMID 16837549]; BLOC1S1 (IntAct/CORUM) [PMID 14681455, 15102850, 16837549, 22203680, 25898167]; BLOC1S3 (IntAct/CORUM) [PMID 14681455, 15102850, 16837549, 22203680]; BLOC1S4 (IntAct/CORUM) [PMID 14681455, 15102850, 16837549, 22203680]; BLOC1S5 (IntAct/CORUM) [PMID 14681455, 15102850, 16837549, 22203680]; BLOC1S6 (IntAct/CORUM) [PMID 14681455, 15102850, 16837549, 22203680]; BORCS5 (IntAct/CORUM) [PMID 14681455, 25898167]; BORCS6 (IntAct/CORUM) [PMID 14681455, 25898167]; BORCS7 (IntAct/CORUM) [PMID 14681455, 25898167]; BORCS8 (IntAct/CORUM) [PMID 14681455, 25898167]; DTNBP1 (IntAct/CORUM) [PMID 14681455, 15102850, 16837549, 22203680]; HPS3 (CORUM) [PMID 16837549]; HPS5 (CORUM) [PMID 16837549]; HPS6 (CORUM) [PMID 16837549]; KXD1 (IntAct/CORUM) [PMID 14681455, 25898167]; SNAPIN (IntAct/CORUM) [PMID 14681455, 15102850, 16837549, 22203680, 25898167].